GO term: FFAT motif binding
Species: Homo sapiens
Database: Gene Ontology annotations
Description: Binding to a FFAT motif, a short motif containing diphenylalanine in an acidic tract that targets proteins to the cytosolic surface of the ER and to the nuclear membrane by binding directly to members of the VAP (VAMP-associated protein) protein family.
Identifier: GO:0033149
Parent terms: is a protein domain specific binding
Aspect: molecular function
Evidence codes: IDA direct assay; IEA electronic annotation; IMP mutant phenotype; IPI physical interaction

Genes annotated directly (3):
- MOSPD2 (motile sperm domain containing 2): enables, IDA PMID:33124732
- VAPA (VAMP associated protein A): enables, IMP PMID:18713837; IDA PMID:33124732; IEA
- VAPB (VAMP associated protein B and C): enables, IMP PMID:18713837; IPI with STARD3NL PMID:24105263; IPI with STARD3 PMID:24105263; IDA PMID:33124732; 1 more
